Organism: Homo sapiens
Source: Harmonizome dataset HMDB Metabolites of Enzymes
Set type: metabolite
Association: protein-metabolite associations by manual literature curation
Measurement: association by literature curation

Genes (34):
APOA1, APOA4, APOA5, APOB, APOC3, APOE, CD36, CEL, CES1, CETP, CPT1A, CPT1B, CPT2, DGAT1, DGAT2, LIPA, LIPC, LIPE, LIPF, LIPG, LPL, MGLL, MOGAT1, MOGAT2, MOGAT3,
MTTP, P4HB, PLB1, PNLIP, PNLIPRP1, PNLIPRP2, PNPLA3, PNPLA4, SLC27A1

Gene list: TG(22:2(13Z,16Z)/22:5(7Z,10Z,13Z,16Z,19Z)/22:5(7Z,10Z,13Z,16Z,19Z))
Link: http://www.hmdb.ca/metabolites/HMDB54618
